ciliary dyskinesia, primary, 44
Homo sapiens, GenCC gene-disease validity submissions

Identifier: MONDO:0032914

Genes (1):
- NEK10 (NIMA related kinase 10): limited (autosomal recessive, Ambry Genetics); definitive (autosomal recessive, ClinGen) PMID:29581457 PMID:31959991; strong (autosomal recessive, Labcorp Genetics (formerly Invitae)) PMID:31959991 PMID:32414360; strong (autosomal recessive, PanelApp Australia) PMID:31959991
